Dubin-Johnson syndrome
Saccharomyces cerevisiae S288C, Alliance of Genome Resources disease annotations

A bilirubin metabolic disorder that involves elevated levels of unconjugated bilirubin without elevation of liver alanine transaminase and aspartate transaminase enzymes as a result of the deficient ability of hepatocytes to secrete conjugated bilirubin into the bile.

Identifier: DOID:12308
Synonyms: ABCC2-RELATED CONDITION; ABCC2-RELATED DISORDERS; chronic idiopathic jaundice; chronic idiopathic jaundices; DJS; HBLRDJ
Parent terms: is a neonatal jaundice; is a Hereditary Hyperbilirubinemia
Evidence codes: IEA electronic annotation

Associated genes (2):
- BPT1 (ATP-binding cassette bilirubin transporter BPT1): marker via orthology, IEA based on Abcc3 (Rno)
- YCF1 (ATP-binding cassette glutathione S-conjugate transporter YCF1): implicated via orthology, IEA based on ABCC2 (Hsa) | marker via orthology, IEA based on Abcc3 (Rno)
